Organism: Homo sapiens
Source: miEAA, miRTarBase mature

microRNAs (3):
- hsa-miR-4725-5p
- hsa-miR-6083
- hsa-miR-6832-3p

microRNA set: ISM1
